chloride ion homeostasis
Gallus gallus, Gene Ontology annotations

Any process involved in the maintenance of an internal steady state of chloride ions within an organism or cell.

Identifier: GO:0055064
Parent terms: is a monoatomic anion homeostasis; is a inorganic ion homeostasis
Child terms with annotated genes: intracellular chloride ion homeostasis (4)
Aspect: biological process
Evidence codes: IEA electronic annotation

Genes annotated directly (2):
- CA12 (carbonic anhydrase 12): involved in, IEA
- KCNQ1 (potassium voltage-gated channel subfamily Q member 1): involved in, IEA

Further genes annotated to more specific terms (3):
SLC12A5, STK39, WNK4
